Organism: Mus musculus
Source: Gene Ontology annotations
Aspect: molecular function
Evidence codes: IBA biological aspect of ancestor; IEA electronic annotation; IPI physical interaction; ISO sequence orthology; ISS sequence or structural similarity

Genes annotated directly (13):
- Ctbp1 (C-terminal binding protein 1): enables, IBA
- Ctbp2 (C-terminal binding protein 2): enables, IPI with UniProtKB:Q8WW38 PMID:10438528; IBA; IEA
- Ctnnb1 (catenin beta 1): enables, IPI with UniProtKB:Q9UBL3 (occurs in nucleus; occurs in embryonic stem cell) PMID:22723415
- Foxp1 (forkhead box P1): enables, IPI with Ctbp1 PMID:14701752
- Foxp2 (forkhead box P2): enables, IPI with Ctbp1 PMID:14701752
- Gata1 (GATA binding protein 1): enables, IPI with UniProtKB:Q8WW38 PMID:10438528; IEA; ISO
- Hand1 (heart and neural crest derivatives expressed 1): enables, IPI with Fhl2 PMID:15509787
- Hmga1 (high mobility group AT-hook 1): enables, ISS; ISO
- Jund: enables, IPI with Ddit3 PMID:10523647
- Lhx3 (LIM homeobox protein 3): enables, IPI with Lmo4 PMID:18539116
- Pax3 (paired box 3): enables, IPI with UniProtKB:P54198 PMID:9731536
- Pax6 (paired box 6): enables, IPI with Hipk2 PMID:16407227
- Twist1: enables, IPI with Ppargc1a (part of negative regulation of transcription by RNA polymerase II; occurs in brown adipose tissue) PMID:19345188

Genes annotated directly: enables, ISO (15):
Hnf1b Lmo2 Creb3 Zfp618 Myc Sp1 Hdac2 Nfya Nkx2-1 Pparg Trp53 Nr5a2 Hnf4a Baiap2 Cbx3

Genes annotated directly: enables, IEA; ISO (16):
- Chd4 (chromodomain helicase DNA binding protein 4)
- Esr1 (estrogen receptor 1 (alpha))
- Pbx1 (pre B cell leukemia homeobox 1)
- Nr5a1 (nuclear receptor subfamily 5, group A, member 1)
- Rfx5 (regulatory factor X, 5 (influences HLA class II expression))
- Ube2i (ubiquitin-conjugating enzyme E2I)
- Smarca4 (SWI/SNF related, matrix associated, actin dependent regulator of chromatin, subfamily a, member 4)
- Rora (RAR-related orphan receptor alpha)
- Nr1h4 (nuclear receptor subfamily 1, group H, member 4)
- Rxra (retinoid X receptor alpha)
- Gata2 (GATA binding protein 2)
- Smarcd3 (SWI/SNF related BAF chromatin remodeling complex subunit D3)
- Ctcf (CCCTC-binding factor)
- Chd6 (chromodomain helicase DNA binding protein 6)
- Fos
- Srebf1

Genes annotated directly: enables, ISO; IEA (5):
Ep300, Foxo3, Hnf1a, Klf4, Nfe2l2

Further genes annotated to more specific terms (99):
Vgll4, Cdc5l, Fam89b, Ets1, Ccnt2, Per3, Lef1, Atf7, Map3k7, Zfp644, Cdc37, Six3, Hif1a, Nr4a3, Thap7, Bsn, Elob, Hdac1, Trp73, Cdc5lrt9, Ehmt2, Lcor, Hdac5, Epas1, Zbtb8a,
Tcf7l2, Mtf2, Gata3, Ezh2, Nhlh2, Med25, Cdc5lrt8, Ctnnbip1, Rorc, Smad3, Hdgf, Six1, Nr3c2, Hdac3, Cit, Bex1, Pgr, Zbtb7a, Tead2, Med6, Stk36, Tert, Ppard, Atxn3, Crebbp,
Nfkb1, Med1, Runx1, Rara, Bcl6, Phf1, Gata6, Zbtb16, Hdac6, Eno1, Phf12, Hand2, Foxo1, Ahr, Flywch1, Zfp568, Trappc2, Stat6, Bex2, Trerf1, Suz12, Smad4, Nr1d1, Ar, Eloc,
Cdk9, Ehmt1, Zbtb17, Nfatc1, Nek6, Zbtb49, Eed, Usp11, Thrb, Elobl, Wiz, Creb1, Tfam, Hes1, Runx3, Pclo, Rpl23, Per1, Rela, Gata4, Ppara, Per2, Stat1, Cnot2

GO term: transcription coregulator binding
Binding to a transcription coregulator, a protein involved in regulation of transcription via protein-protein interactions with transcription factors and other transcription regulatory proteins. Cofactors do not bind DNA directly, but rather mediate protein-protein interactions between regulatory transcription factors and the basal transcription machinery.
Identifier: GO:0001221
Parent terms: is a transcription factor binding
Child terms with annotated genes: transcription corepressor binding (62); transcription coactivator binding (60)
